Organism: Homo sapiens
Source: miEAA, miRTarBase mature

microRNAs (44):
- hsa-miR-147a
- hsa-miR-621
- hsa-miR-212-5p
- hsa-miR-6747-5p
- hsa-miR-6812-5p
- hsa-miR-4651
- hsa-miR-6819-5p
- hsa-miR-451b
- hsa-miR-4455
- hsa-miR-4434
- hsa-miR-3942-3p
- hsa-miR-10b-3p
- hsa-miR-3151-5p
- hsa-miR-499a-3p
- hsa-miR-574-5p
- hsa-miR-6796-5p
- hsa-miR-5100
- hsa-miR-618
- hsa-miR-499b-3p
- hsa-miR-644a
- hsa-miR-6867-5p
- hsa-miR-6737-5p
- hsa-miR-3911
- hsa-miR-4531
- hsa-miR-486-3p
- hsa-miR-608
- hsa-miR-6742-5p
- hsa-miR-3143
- hsa-miR-3621
- hsa-miR-342-5p
- hsa-miR-4640-3p
- hsa-miR-491-5p
- hsa-miR-302c-5p
- hsa-miR-4447
- hsa-miR-5703
- hsa-miR-4472
- hsa-miR-3650
- hsa-miR-4516
- hsa-miR-4664-5p
- hsa-miR-6514-5p
- hsa-miR-210-3p
- hsa-miR-4802-5p
- hsa-miR-6798-3p
- hsa-miR-205-3p

microRNA set: MAF
